# cellular response to ionizing radiation

Organism: Candida albicans SC5314
Source: Gene Ontology annotations
Aspect: biological process
Evidence codes: IBA biological aspect of ancestor; IMP mutant phenotype

Any process that results in a change in state or activity of a cell (in terms of movement, secretion, enzyme production, gene expression, etc.) as a result of a ionizing radiation stimulus. Ionizing radiation is radiation with sufficient energy to remove electrons from atoms and may arise from spontaneous decay of unstable isotopes, resulting in alpha and beta particles and gamma rays. Ionizing radiation also includes X-rays.

Genes annotated directly (2):
- DDC1 (Ddc1p): involved in, IBA
- RAD52 (recombinase): acts upstream of or within, IMP PMID:15306020

Identifier: GO:0071479
Synonyms: cellular response to ionising radiation; cellular response to ionizing radiation stimulus
Parent terms: is a response to ionizing radiation; is a cellular response to radiation
